Nr4a1 (nuclear receptor subfamily 4, group A, member 1) (part 2 of 4)
Mus musculus, TFLink, small- and large-scale evidence

Targets, continued:
Gfod1, Cnot7, Uba3, Ccdc78, Smyd1, Gucy2c, Epas1, Foxp2, Hilpda, Hs3st1, Shc2, Ide, Rps6ka5, Oas3, Dgcr2, Ptbp1, Ppp1r27, Acaa2, Limd1, Tinf2, Zfp239, Ankrd22, Ccdc157, Cpa3, Arhgef9,
Slfn1, Hyal1, Gbgt1, Prkaa2, Foxp1, Trappc8, Rps29, Tec, Zfp397, Ubb, Obox3, Mat2a, Zfp174, Atl2, Nono, T, Trp73, Cldn19, Cenpi, Ywhaq, Bcs1l, Ube2e1, Lamtor5, Smpd5, Yod1,
Yes1, Rab25, Gramd2b, Atp4a, Crebl2, Samm50, Foxi3, Fubp1, Adgrb2, Ica1l, Kpna3, Arhgdig, Zfp942, C1ql2, Gucy1a2, Rnf187, Krtap5-21, Sdhd, Wdr73, Gdf5, Pard3, Sarm1, Tarbp2, Pih1d2, Nherf1,
Tnfsf13b, Gpaa1, Edf1, Wdr95, Vps37c, Lman1l, Egr3, Nod2, Tep1, Ephx4, Gpr158, Fancb, Smad2, Lhfpl2, Csgalnact2, C1galt1, Fam20c, Oasl2, Nhlrc2, Gtf3c3, Afap1, Il27ra, Srrt, Slc12a5, Slc22a3,
Atp5po, Atp1a1, Tmem54, Rela, Chd2, Nae1, Cfap54, Plbd2, Ubxn4, Ints13, Alg14, Stard3, Galr1, Ambp, Rnf20, Rab7, Zscan22, Amer3, Minpp1, Trmu, Dym, Xylt2, Mbtd1, Usf2, Hip1,
Cwf19l2, Dtwd2, Dmbx1, Pgm2l1, Slc4a2, Ccndbp1, Ell2, AU040320, Rgs14, Parp3, Traj53, Slpi, Alg13, Jrkl, Borcs7, Sult4a1, Golga5, Ezh1, Bpi, Rgs20, Hirip3, P4ha2, Chst4, Srpra, Cenpe,
Khdc3, Gzmm, Rhoq, Mast4, Wdr53, Spring1, Unc119b, Dpp3, Fgf8, Dpcd, Nfatc2, Gclc, Sik2, Ccdc24, Mrgpre, Plaat1, Pitrm1, Tmem147, Dnaja1, Ankrd40, Zfpl1, Ppp1r11, Cacna1i, Ube2m, Ttbk1,
Dnajc11, Sap30l, Cyth2, Shc4, Depp1, Mrps15, Cntfr, Nckap5, Ptprg, Slc39a4, Eno1, Alg1, Ccdc81, Pomk, Col6a3, Tuba3a, Thsd4, Egr4, Mcl1, Tnfsf8, Lurap1, Gpr162, Gm5134, Rgs3, Orc3,
Bms1, Tmem11, Tmem214, Stac, Clpx, Tal1, Exd1, Tbata, Ndufaf5, Iws1, Rangrf, Oaz1, Marchf4, Ccdc90b, Dennd1c, Pnliprp2, Odc1, Pde4dip, Smoc2, Rcor1, Spata31d1e, Piezo2, Clpb, Anxa5, Trf,
Dcun1d4, Slc39a5, 4833439L19Rik, Derl1, Mbd2, Arhgap18, Tmem14c, Morn4, Slc37a2, Wfdc8, Prpf19, Fanci, Bphl, Grm6, Sh3pxd2a, Afg3l1, Vwc2l, Zfp410, Pip5k1b, Ube4a, F2r, Mlkl, Hspb2, Vps16, Gnas,
Cept1, Zfp385b, Alox15, Cep152, Farp1, Nlrp12, Nme1, Gm29394, Ctbp2, Slc25a22, Inpp5k, Stimate, Zfp292, Haspin, Tmem132a, H2-Q6, Ap1s2, Zdhhc4, Flvcr2, Rdh14, Tcirg1, Vkorc1l1, Syap1, Zfp398, Npy4r,
Itih3, Pcmtd1, Wee1, Ezr, Rab3ip, Crtc1, Ythdf1, Arid5b, Rps27l, Hnrnpll, Tenm2, Btf3l4, Ccdc127, Txnrd2, Tasl2, Adamtsl1, Fgf12, Exosc4, Agk, Bcorl1, Dao, Flrt2, Npffr2, Wnt10b, Zfp758,
Pdzrn3, Ltn1, Guk1, Slc43a1, Rlf, Caskin2, Dnah14, Higd2a, Mrpl15, Fcrl5, Fes, Pld2, Nuak1, Arhgap27, Tmem25, Actr2, Galnt3, Wnt7a, Gnb4, Slc41a3, Fgf18, Polr1f, Dmrt1, Adrm1, Agr2,
Trh, Ddx19b, H2-Q2, Tro, Tpm3-rs7, Faap20, Zkscan3, Elmod3, Oxld1, Defb12, Rap1a, Ogfod1, Gamt, Wdr1, Il10ra, Pdk3, Vrk2, Smlr1, Pik3c2a, Sart3, Pias4, Gpr19, Itpr1, Tas2r138, Hint3,
Ptpn20, Map1s, Egln2, Psat1, Tardbp, Brd4, Mlh1, Bnip3l, Fdxr, Hipk1, Atad2, Niban2, Pcdhgc3, Fads6, Taf10, Trpc4, Ldha, Pirt, Egr2, Bmf, Ufsp1, Tas2r143, Rbm15, Coil, Sptssa,
Relt, Tspan4, Egr1, Zc3hc1, Trappc11, Vmn1r198, Ca2, Rtraf, Mcc, Spry2, Ikbip, Tm6sf1, Loricrin, Tmem160, Rad54b, Accs, Fh1, Api5, Ciao3, Xpc, Or2t47, Adpgk, Tsc2, Edem2, Mlxip,
Mboat2, Gla, Spata18, Eln, Rpl12, Mak16, Slc2a8, Ccdc85b, Psme3, Sanbr, Plek, Cntnap3, Canx, Ranbp1, Tpt1, Clock, P2rx4, Ca5a, Rbm41, Ptpn23, Fam20a, Gimap6, Eda, Erc1, Smim33,
Erlin2, Gykl1, Dusp9, Agps, Oxgr1, Cpsf1, Zfp784, Gprasp3, Tas1r2, Ganc, Dlx5, Zfp868, Fmn2, B4galt4, Arsk, Spata20, Adad2, Ucn2, Klhdc8b, Gnb1, Rmnd1, Rpl13, Uqcrc2, Birc7, Fscn1,
Lyst, Xndc1, Hhla1, Iqck, Vps8, Gnl2, Ptpn11, Rgs12, Sla, Ephx1, Ppwd1, Enthd1, Necap2, Ralgapb, Wdr4, Mknk2, Rabggtb, Gm20509, Tie1, Gm5414, Spic, Ezh2, Pax6, G3bp2, Sf1,
Slc12a9, Nsmce1, Rufy1, F9, H2bc27, Rims1, Zfp277, Mblac1, Gpd1, Apc2, Fcrl1, Bzw1, Ate1, Pigb, Strc, Slc2a1, Sh2d2a, Rras, Arhgap1, Heg1, Phf13, Gal, Rnf7l, Zfp1006, Cxcl12,
Mmab, 3300002I08Rik, Wdr81, Snapc4, Slc9a5, Rhoc, Dusp13, Pank3, Fam47e, Dhx16, Proser1, Xpo1, Uimc1, Stag3, Vcl, Pcdh8, Cog2, Bub1, Ugp2, Xrcc3, Myh14, Mfn2, Ptgr1, Six2, Spsb1,
Gnb2, Acvr2b, Anks1b, Cipc, Mrpl57, Tiprl, Cfap251, Erh, Rcbtb2, Zfp36l2, Eps8l2, H1f1, Krtap17-1, Gm17545, Cabin1, Rapgef4, Ube3a, 1700010I14Rik, Tmem217b, Trpm8, Hmga1, Slco4c1, Gfpt2, Usp9x, Sgcb,
Nxt2, Wipi2, Armcx5, Ift70b, Arc, L1td1, Crkl, Radx, Eloa, Haus5, Slc46a3, Csnk1g1, Lman1, Rpa1, Cers6, Zfp619, Sgo1, Tmem107, Cd27, Grk6, P2ry1, Cbx4, Mettl5, Tpst2, Ncf1,
Tnfrsf14, Lrp1, Frrs1, Arhgdib, Aptx, Ptrh2, Lhx2, Rptor, Aldh3a2, Kbtbd2, Tkt, Tdrd5, Nr5a1, Lce3b, Sec61bl, Ppat, Mtmr14, Krt34, Cpne6, Prr16, Pik3ca, Ctdsp1, Irf1, Bcat2, Slc36a4,
Vegfc, Dusp22, Srrm1, Nkx2-5, Celsr3, Syne3, AI987944, Rin2, Stard7, Catsperz, Cd68, Efcab6, Tekt2, Scimp, Pdk1, Phactr2, Urod, Cdo1, Mmp28, Ctnnbip1, Col8a2, Gm11733, Eppin, Mylk2, Pramel51,
Ccl2, Ank2, Edn3, Phf11, Ciapin1, Mroh7, Mtmr4, Cbx6, Sir2l1, Trgv1, Rarres1, Trpv4, Kptn, Myd88, Efcab14, Cyp2d12, Nol9, Fkbp8, Atg13, Zfp692, Cc2d1b, Sox10, Nsmce3, Gm11037, Nrcam,
Fam174c, Creb3l3, Ilrun, Rnf26, Cib1, Ppp1r12b, Fosl1, Slc5a2, Trak1, Tnnt1, Rnpc3, Serpind1, Brk1, Tada1, Adamts17, Ndufa13, Urah, Spmip8, 1810049J17Rik, Hook3, Sec24a, Tuba1a, Pter, Degs1, Myt1,
Spata6, Sumo1, Cdkl1, Dicer1, Spx, Fam81a, Lgals4, Shld1, Rps6kb1, Ccl22, Ppp2r5d, Ttc27, Laptm4b, Il34, Rhcg, Dll4, Tgfa, Mcoln1, Sdr9c7, Shisa7, Elovl5, Rps19, Arhgap19, Rspo3, Znrf1,
Cabp1, Dgcr6, Fnip2, Gm10277, Scamp5, Marchf5, Fgfr2, Psmd9, Csnk2a1, Cd82, Iffo2, Ager, Mrps16, Fscn2, Mas1, Kti12, Dnal4, Zfp771, Cfap299, Rwdd4a, Cbll1, E030025P04Rik, Gys1, Cpt1a, Dynlt4,
Fbxo6, Atxn7l1, Golt1a, Rgs19, Tubb5, Hmgxb3, Trp53rkb, Mrpl33, Batf, Zscan2, Rps6kc1, Itgb2l, Gstp1, Irf5, Fndc8, Pcdh7, Sgca, Tmem86a, Nck2, Mier1, Evi2a, Dgkg, Prodh2, Vps11, Dapp1,
Kmt5a, Nt5m, Dcaf5, Rhot2, Plscr3, Zfp263, Zfp982, Zswim8, Nfx1, Sc5d, Crx, Rnf114, M6pr, Ptgis, Ppp1r15a, Cyrib, Gnl1, Chst9, Ubl5, Chmp2a, Cklf, Zfp609, Rtkn, H2bc4, Nop58,
Ubl4a, Gm21411, Tmem253, Cd8b1, Cops3, Raly, Nkx6-1, Ttc39a, Med21, Map2k4, Cdc25c, Cntnap5b, Sycp3, Poc1b, Meis3, Or4a47, Cpsf3, Arhgef4, Repin1, Slx4, Lama2, Mrtfb, Zcchc17, Zic5, Kap,
Gpc3, Aatf, Abhd12, Klf10, Styxl1, Scn2b, Cyb5r4, Zc3h7a, Syvn1, Bfar, Lrrc56, Pgm5, Ephx3, Acsl6, Gm26920, Lin37, Ppox, Gga1, Catsperg2, Casp9, Casp4, Sypl1, Spata33, Chga, Jak2,
Arfgef2, Tex2, Toe1, Myo9b, Nipa2, Ahi1, Cct4, Tchhl1, Dlx4, Spp2, Snrpb2, Dspp, Rsph1, Zbtb14, Sec24b, Ephb6, Dennd4c, Cirsr, Ing3, 4933428G20Rik, Rprd1b, Odf2, Psap, Pibf1, Thop1,
Cbx1, Stam2, Gm2237, Amdhd2, Sf3b6, Zmym2, Drg1, Tmcc3, Cav2, Robo4, Slc25a36, 1810065E05Rik, Mief1, Ccdc106, Nars2, Gja5, Gng13, Taf7l, Rad51c, Churc1, Acin1, Rbks, Ipmk, Itih1, Mpzl3,
Sox12, Ushbp1, Mettl13, Anpep, Bpifc, Olfm3, Nr2c2, Atp6v0a1, Smad4, Itpkc, Nrp2, Ca3, Omt2a, Map1lc3b, Prkra, Mtor, Ptcd1, Pradc1, Stx1b, Pold1, Spag16, Gsdmc, Astn1, F8, Ark2c,
Cenpt, Cpsf4, Siral2, Mns1, Ssbp4, Fblim1, Sf3a1, Wdr5, Trp53i11, Mcoln2, Siah2, Samtor, Or1e17, Frzb, Tnfrsf17, Capstert, Sec24d, Phip, Timm50, Sdcbp, Aldh1a7, Col25a1, Cyfip1, Pbk, Itih5,
Praf2, Arhgef15, Ccdc172, Zfp493, Ino80, Zcchc4, Nfkbiz, Mpz, Pacrg, Grb2, Ppm1j, Wdr24, Psmd3, Camk2n1, Megf8, Ggnbp1, Oc90, Ddi2, Sema6b, Mycbp2, Ccne2, Fgfrl1, Smchd1, Erbb3, Nos3,
Mfap1b, Msgn1, Myadml2, Kcnip2, Plch2, Gm527, Shank2, Stradb, Smarcc2, D030025P21Rik, Crebrf, Cdk5r1, Txndc5, Or13a24, Dcun1d1, Ppp6r2, Helz, Cnnm1, Stkld1, Vpreb1a, Heyl, Gm49486, Smim18, Cbr1, Rnf169,
Mdga1, Lhpp, Htr1d, Vmac, Ppp1r16a, Plxnb2, Cstf3, Cep57l1, Rnf43, Dpm3, Ptger2, A230052G05Rik, Slc28a1, Gm20489, Orai3, Zg16, Hand1, Cbarp, Med31, Pcsk7, H3c1, Tpgs1, Sectm1b, Ehf, Tmem161b,
Wtap, Sh3bp5, Klhl3, Cstl1, Taf3, Cyb561, Zfp316, C1qc, Syp, Ica1, Smad7, Cnpy1, Senp2, Slc25a33, Ago2, Hltf, Nup210, Oaz2, Lypla2, Ciz1, Spidr, Dnah17, Srp9, Mcee, Frmd4a,
Krtcap3, Lman2l, Lig4, Clgn, Tnfaip8l2, Epsti1, Cimip4, Dux, Bcap31, Rplp2, Tmem70, Uba52, Tra2b, Dars1, Brms1l, Phkb, 9230106D20Rik, F10, Vti1a, Samsn1, Cdc123, Pigv, Sobp, Cln6, Gabrb3,
Bckdha, Col22a1, Lemd3, Kyat1, Spib, Bcl6b, Agxt, Tstd1, Nkx2-1, Kcnb1, Prkag2, Slc39a13, Armc8, Ctxn1, Tmem209, Dcdc2a, Wfdc3, Ctsb, Krt9, Pld3, Fam151b, Or5p56, Hibch, Nmd3, Zbp1,
Anp32a, Mapre2, Sccpdh, Grip2, Dnajc14, Pdrg1, Pla2g4d, Nrg3, Rab28, Txk, Disp3, Irx2, Atf2, Ryr2, Plekha2, Nlrc4, Dsg2, Mycl, Pygo2, Irf2bpl, Cyth4, Pced1a, Hcrtr1, Osbp, Coq10a,
Isoc2b, Hspa1b, Ctrc, Ino80c, Gon7, Sgpl1, Bok, Nmur2, Fam76a, Spop, Dohh, Sfxn3, Sh2b3, Acsm2, Atp8a2, Ints2, Usp30, Ddx54, Fzd2, Ghrh, Ints5, Kif16b, Pfkfb3, Fuz, Exosc5,
Cdk2ap1, Rcan3, Khk, Arhgap12, Ccdc30, Parp4, Ythdf3, AW554918, Pepf, Drc4, Rab40b, Sapcd2, Eefsec, Enpp6, Rap2a, Zfp106, Or4b1b, Sgta, Acsf3, Pbx4, Ormdl3, Clk3, Sclt1, Erlin1, Zbtb33,
Scn2a, Papln, Npas2, A530084C06Rik, Fbxo48, Mageb3, Lrrc7, Snx25, Efr3b, Duox2, Rps18, Sardh, Nanp, Cfap70, Tomt, Cdca3, Ctcf, Cdc40, Tat, Hoxc5, Pcdh15, Grm5, Ttc39d, Ppp1r36dn, Abcc1,
Tmem63a, Gm20662, Fbxo38, Per2, Barx1, Wdr12, Rnf38, Ptpro, Tdrkh, Dbt, Sf3a2, Gm14401, Trp53rka, Sdk2, Or8j3c, Prickle2, Bik, Ccdc178, Ntm, Pip5k1c, Tbca, Ermp1, Dgkq, Teddm2, Shkbp1,
Slc61a1, Cryaa, Hmbox1, Colec11, Saxo2, C2cd4b, Rnf141, Osm, Igll1, Pcdhga4, Rnase4, Afg2a, Cnot6, Suds3, Pdk2, Polh, Snrpd3, Arpc1a, Actr10, Chst8, Dip2c, Lpcat1, Skic3, Cables2, Nup133,
Il17rb, Pabpc4, Ppt2, Kmt5b, Ndufaf2, Mapda, Dennd5a, Mtmr7, Kcnip3, Cd300lf, Mgat1, Tor3a, Mroh1, Abl2, Traf3ip3, Rbm4, Ptger3, Asb15, Ubxn2b, Birc3, Zfp362, Slc5a11, Cdk16, Mterf2, Iqce,
Rgl2, Cutc, Dtd2, Or7g29, Nlgn2, Rbm19, Rasd2, Fmnl2, St3gal2, Smn1, Casq1, Eif4enif1, Plppr4, Htra3, Pbrm1, Pmm1, Bard1, Ifitm10, Fbxl12, Zfp597, Ctbs, Cd209e, Ap1b1, Mymk, L2hgdh,
Ca6, Gm4779, Or5bw2, Psme3ip1, Pjvk, Atp2a1, Clcc1, Morf4l1, Rpl39l, Has3, Man2a1, Tnfrsf22, Rbbp7, Arhgap10, Scd1, Rnps1, Tbx15, Uba5, Nell1, Negr1, Wdr5b, Rrp8, Otos, Pop5, Plcb3,
Naa12, Itpripl1, Slc44a4, Sppl2b, Rpap3, Top3a, Serpinc1, Mroh3, Abcc9, Garnl3, Hacd1, Acat2, Gnb5, Syt13, Spata31d1d, Gipr, Tuba8, Fam193a, Pwwp2b, Slc35f3, Lasp1, St6galnac6, Clpsl2, Nudt2, Prkaca,
Defb36, Megf9, Arhgap15, Slc9a3, Zfp683, Dus2, Tbc1d10c, Clec7a, Nosip, Nek11, Prss57, Stk3, Or4c3, Epb41l4a, Neu4, Tmem190, Jmjd6, Gmeb1, Tle2, Cp, Tubgcp6, Fbln5, Rnf17, Gnat2, Zfand2b,
Hmx1, Cenpb, Lpp, Col4a2, Psmc2, Gsk3a, Peli2, Ctnnb1, Sos2, Erc2, Tfb2m, Kidins220, Trnp1, Pcbd1, Alkbh6, Mrpl52, Rab10, Tmem106a, Aqp9, Hspbap1, Pxylp1, Malt1, Marveld3, Pcdhb6, Akip1,
Aftph, Kbtbd7, Aamdc, P4hb, D3Ertd751e, Dock9, Csrp2, Bmp8b, Slc7a6os, Frem2, Trbj1-1, Marchf2, Pgpep1l, Gpr12, Hcrtr2, Slc38a9, Nup188, Rgs16, Tmem271rt, Stmn1, Dact1, Glt6d2, Epb41l4b, Kif7, Sgo2,
Tex19.1, Hoxd8, Mmel1, Stx11, Klk6, Abca7, Cplx3, Kank2, Ephb1, Galp, Rprm, Pura, Fgfbp1, Smndc1, Pir, Kcnh7, Spmip6, Rps6, Slc38a12, Ergic3, Fbxo47, Sgsm3, Arhgef39, Ppip5k1, Podxl,
Pacc1, Kif3a, Nlgn1, Smu1, Mrps9, Gba2, Lzts3, Ubac2, Fxr2, Gm10382, Slc1a7, Srms, Mal, Nrg1, Slc7a1, Kcna4, Ttc38, Arrb2, Eif3j1, Chkb, Ttc39b, Pin1rt1, Vmn2r86, Dnd1, Srek1,
Mybbp1a, Eps15, Npff, Prickle4, Mrpl23, Sh3pxd2b, Aoc1l1, Pnpla1, Tmx1, Nufip1, Nsun2, Cdyl2, Gm10642, Cd83, Tex26, Cd59a, Hpse, Zfp422, Ndufaf3, Dyrk1b, Pde9a, Prr14l, Zfp605, 4930432M17Rik, Fdx2,
Ankmy1, Zfp819, Armh4, Pdlim3, Cfap100, Corin, Sos1, Mospd3, Rita1, Fbxw8, Pirb, Cops2, Zfp867, Ltf, Zcchc24, Tspan3, Cilp2, Igtp, Map3k21, Bmyc, Gpr180, Tlcd3b, Nras, Tm9sf1, Tbx3,
Mpzl1, Myocd, Rtl1, Rgs10, Mobp, Cep55, Cnot2, Clec11a, Rpl38, Gpc4, Aard, Pstpip2, Nfkbid, Ccdc150, Znhit1, Smc3, Tcte2, Mapkbp1, Slc25a46, Sult5a1, Kdm3b, Poldip3, Zfp943, Rpl41, Hps4,
Gpcpd1, Nuak2, Cdk5rap3, Gm28036, Chrac1, Cyp27b1, Pop7, Srrd, Or10ak11, Ssbp2, Glb1l, Dpf2, Nme4, H2-Q10, Abcc8, Zswim3, Spag6, Hemk2, Trp53bp2, Myo1b, Lpar1, Mroh8, Sfswap, Cct2, Mblac2,
Htr7, Ndufv3, Leap2, Trbj2-7, Arhgap22, Mllt11, Ttc12, Zfp830, Myo1e, Aldh7a1, Rnf115, Otud3, Gfpt1, Cops4, Smco4, Sec61g, Gins4, Suco, Coro7, Cenpw, Ly6g6g, Tysnd1, Rpa3, Cip2a, Mpv17,
Slc37a1, Srd5a2, Smarce1, Dbp, Galnt13, Dlx6, Trp53inp2, Ncoa1, Szrd1, Lin9, Prrg4, Naa60, Gm20517, Zfp628, Dab1, Slc16a6, Trdmt1, Hsd3b1, Eral1, Ddx56, Ndufa2, Ca13, Rab3gap1, Calm1, Otud5,
Usp25, Nrbp1, Mef2a, Mpdz, Cdc42ep4, Pak1, Rbm18, Tubb2b, Thoc2l, Slc6a12, Tle7, Dcaf7, Sfpq, Syndig1, Rfc5, Elapor1, Txndc11, Fga, Tbc1d5, Rap1gap, Aldoa, Bsnd, Atp2a3, Zmiz2, Muc3a,
Des, Niban3, Tmem229b, Glt8d1, Faim2, Epha2, Dgkd, Rab17, Kpna2, Tmem59, Tmppe, Znrf2, Scarf1, Fam187b, Tatdn2, Cul5, P2ry6, Coro2b, Atf7, Prdm12, Slc5a9, Slc2a4, Boc, Sstr4, Fam162b,
Chrne, Tmem179b, Mtr, Coa3, Myo5b, Gata5, Atp1b2, Bnc2, Dnajc16, Mro, Snx12, Sec63, Rasip1, Slc71a2, Mmut, Mllt10, F3, Trim30d, Crb1, Tzmp1, Drc1, Cfap184, Slc6a9, Lmtk3, Plpp1,
Trappc14, Ppp2cb, Ube2l3, Slc17a4, Mylk3, Acot7, Tulp1, Rbm7, Smim8, Septin11, Smg9, Baz2b, Frem1, Pard3b, Ttc21a, Kcnk5, Rundc1, Plekho2, Pank1, Fgfr1op2, Lhcgr, Ankfn1, Smo, Ccnb2, Lancl2,
Zfp644, Fam185a, Tmeff1, Cspg4b, Lyl1, Slitrk5, Capn11, Tnip1, Pip4k2c, Dcaf6, Csf2, Wdr91, Col2a1, Cntd1, Slc35a1, Serf2, Myo6, Rnf113a2, Vsnl1, Traf1, Krtap19-5, Polr3g, Tnfaip8l1, Ntmt2, Adcy4,
Thap3, Pcdha11, Rbl2, Crk, Myo18b, Rnh1, Ccno, Mims2, Kirrel3, Styx, Vegfa, Rbm26, Dzip1, Dhx36, Gga3, Cog4, Prc1, Zfand5, Nrde2, Odad3, Fam184b, Pafah1b1, Cdh16, Pet117, Spaca7b,
Acsl4, Pcdh9, 1700028K03Rik, Rnf145, Nde1, Slc7a7, Lgi1, Dnajc8, Slc15a3, Sack1f, Desi2, Commd10, Glt8d2, Ccser2, Nudc, Dnajb1, Alyref, Prelid2, Lamc1, Gca, Fig4, Gpalpp1, Snca, Slc31a2, Rhpn2,
Txndc9, Scgb1c1, Mtch1, Habp2, Eogt, Ash1l, Smtnl1, Sav1, Kl, Madd, Dynll1, Inpp5d, Ripk4, Tmem33, Hnrnpf, Lactb2, Syna, Tollip, Tagln, Rcc2, Vcpkmt, Zfp575, Ccn6, Ripk3, Rbmx,
Fkbp14, Chtf18, Gpr75, Fahd1, Sstr2, Synj2bp, Cyb5b, 2310033P09Rik, Svil, Tmod4, Treml4, Jade1, Pabpn1, Oas1e, Akain1, Luc7l, Castor1, Socs5, Sp3, Eif2s1, 8030441M13Rik, Aste1, Dixdc1, Prmt9, Capn1,
Aars2, Faxc, A730049H05Rik, Mtnr1b, B3gnt4, Acd, Il9r, Cfap20dc, Prdm5, Nnat, Trim16, Pmpcb, BC049762, Arhgap35, Nod1, Apex1, Hyal3, Fyb2, Phb2, Top3b, Btbd16, Tgfbr3l, Nfkb2, Phf14, P2ry2,
Psmd2, Pdcl, Fam163b, Phf10, Tiam2, Fbxo2, Tomm40, Surf1, Mgat3, Krt24, Atg16l1, BC035044, Ankrd13a, Pcgf2, Nkx6-2, Tgm4, Pus7, Eif3h, Ivns1abp, Cgas, Neurog1, Ak4, Erbb4, Tada3, Coasy,
Kif17, Gm13199, Lonp2, Slc26a9, Sgsh, Ltc4s, Pelp1, Zzef1, Rpl31, Pphln1, Zhx3, Hcst, Stum, Glra3, Btbd10, Ccdc12, Rnf149, Or9k2, Vstm5, Edar, Dnmbp, Pdlim5, Lztr1, Pik3r4, Exoc3,
Hsp90aa1, Axin2, Prelid3b, Msh2, Itfg1, Shank1, Brd7, Gls, Donson, Prxl2b, Gcdh, Ndufa10, Ints7, Cacna2d4, Tmem79, Map3k12, Galnt10, Adgrb3, Morc4, Tef, Rad54l, Bet1, Kif13b, Cfap74, Acer2,
Ccdc92b, Itga6, Pde1c, Tmcc1, Gnptg, Hdhd2, Smg7, Sigirr, Asic2, Mob2, Tubgcp2, Cdkn1a, Rev3l, Ap3m1, Rock1, Nucks1, Cr1l, Spryd7, Vmn1r87, Rfc1, Npffr1, Ddhd1, Plagl2, Pafah1b2, Zdhhc6,
Ckap2l, Trib1, Slc16a1, Adora2b, Sco2, Pigm, Pea15a, Gm11168, 9430015G10Rik, Zdhhc7, Thtpa, Hdgf, Dok6, Tbc1d10a, Gprc5c, Wdtc1, Rfx3, Adat3, Fbxo22, 1810010H24Rik, Cnih2, Ctu1, Naa35, Gm10684, Mthfr,
Shisa5, Chrna5, Senp8, Mapk7, Serp1, Actr5, Spty2d1, Tmc8, Lrfn5, Cep135, Glce, Cracdl, Atp8b4, Aplp2, Ppid, Myl6, 4930470P17Rik, Prdx4, Cd22, Cbx8, Doc2b, Wfs1, Pygo1, Cebpb, Trp53bp1,
Fchsd1, Angptl7, Rbfox2, Mfge8, Gpr88, Cdk8, Tor4a, Tspan32, Ttc9b, Il6, Serhl, Apoh, 4930444P10Rik, Rpp38, Zfp110, Fbp1, Gm20708, Pex5l, Atrip, Vrk1, Tox, Gckr, Gm867, Fuca2, Wdr3,
Septin7, Borcs8, Mtus2, Nip7, Mrps17, Pak2, Ndc1, Krt79, Slc67a1, Adamts14, Trav9-4, Ypel3, Pex16, Akap8l, Lcn5, Ssc4d, B230217C12Rik, Atoh8, Gabrr2, Mbd3, Capn2, Gad2, Nmrk1, L3mbtl2, Cct3,
Thyn1, Dock6, H2bc1, Ints1, Casp2, Dus1l, Rxrg, Pgr15l, Iba57, Ndufab1, Rbm48, Grap, Ms4a5, Gm10717, Bltp3a, Vars1, Hoxb7, Cox4i1, Neu1, Slc6a15, Nln, Neil3, C130050O18Rik, Rnf4, Vstm2l,
Sp9, Idh3g, Ramp2, Traj39, Akr1b1, Bmp6, Vcan, Rhbdl2, Zfp445, Lrat, Ddx49, Uck1, Tcta, Olfml2b, Etfdh, Stx1a, Rnf227, Adrb2, Nkain4, Wipf1, Esrp2, Tm2d2, Trim3, Ube2g1, Tmc7,
Gabarapl1, Fam171b, Zfp568, Gpx2, Foxf1, Fitm1, Tjap1, Izumo1, Grid1, Paxip1, Tprg1l, Ift140, Ccrl2, Myo10, Sorl1, Ngf, Ceacam1, Lmnb1, Nolc1, Hspa12b, Sec61b, Zfp652, Lrrc37a, Itsn1, Ostc,
Gnpda1, Lypd4, Vps36, Tex12, Cry1, Tnf, Ylpm1, Upk2, Zfp105, Adcy6, Rapgef1, Lrpprc, Zfp532, P3r3urf, Tmed6, Gm10775, Adam17, Chrdl2, Casp8, Slc29a4, Nr0b1, Ift54, Mbtps2, Use1, Rab40c,
Pate8, C2cd2, Pqbp1, Ppme1, Tmem274, Nadk, Tab2, Ajap1, Eif5a, Plpp3, Actr1a, Atp13a5, E2f1, Stambp, Alkbh3, Slc11a1, Ctsa, Gm14548, Set, Smarcad1, Npm2, Trim36, Pcdhb12, Mapkapk3, Stk32b,
Tiparp, Ube2o, Hdac4, Cym, Gps1, Cyp2b19, Camsap3, Abcc10, Gtpbp8, Fnip1, Tmem216, Dlg5, Gabra4, Cyp2b23, Ptchd3, Agtr1a, Fbrsl1, Xrcc1, Apobec2, Arv1, Rab11b, Igsf8, Moap1, Cox17, Kcnu1,
Dnm3, Nup153, Npc1, Nprl3, Ttc41, Nefh, Patz1, Garin5b, Erfe, Ggt1, Fyttd1, Lrp6, Gdf2, Mapk10, Bcl2l15, Ldb2, Fkbp1b, Tfcp2, Rilpl2, Sqle, Atg4d, Wbp4, Jakmip2, Vgll3, Kcnk6,
Zfp608, Lrrc42, Cttnbp2, Bach2, Cpsf7, Cbx2, Abcf3, Yars2, Sft2d1, Gpatch8, Mfsd6, Gata4, Slc25a17, Cops9, Zfp775, Dgkz, Srm, Ube3c, Fam110c, Aak1, P3h2, Mrps12, Gpa33, Id3, Selenbp1,
Bdkrb2, Ngrn, Mcts1, Slirp, Cd55, Kat5, Vdac2, Calml3, Col12a1, Slc6a13, Brd10, Ddx6, Slc7a9, Pilrb1, Ift25, Eya2, Dgkh, G6pc3, Angptl2, Amigo2, Zdhhc5, Ubash3a, Cdca5, Ly6g5c, Cfap410,
Ccl5, Bbip1, Dhx9, Ppp1r9a, Efhc1, Ulk4, Akap13, 1110004F10Rik, Bola3, Nop9, Tbcel, Paqr8, Phka2, Qrich2, Ecscr, Stk31, Tesk2, Irx6, 3425401B19Rik, Actrt3, Lamp5, Cyp11a1, Ripk1, Krt87, Spesp1,
Mapk4, Chrna1, Capzb, Smim7, Rab8a, Ccn3, Coprs, Scpep1, Gm21798, Nudt18, Rnf121, Eef1akmt1, Trappc1, Nphs1, Cacnb3, Rpl23a, H2aj, Acss1, Fbln2, Ccdc71, Krtap10-26, Pex14, Eif3g, Galnt2, Zfp62,
1500011B03Rik, Hsdl1, Ablim1, Ngef, Slc6a2, Knl1, Zfp202, Pdxk, Hmox2, Olfml1, Slc41a2, Itga2, Mrps6, Mvk, Rcor2, Zswim4, Med29, Adcyap1r1, Ddah2, Capza1, Cd4, Tph2, Ostf1, Trappc3, Pwwp3a,
Nbdy, Elk4, Aadat, Il10, Nadsyn1, Col4a3, Parn, Rpl27, Rpl21, Rgs9, Lcn12, Padi6, Taf13, Plekho1, Apbb3, Adam23, Prune2, Atp2c1, Gm13889, Gpr84, Unc5d, Rasl11b, Prcc, H2bc14, Cxcl11,
Kdm5c, Gm21981, Oca2, Neu3, Polr3gl, Crnn, Mcpt8, Ap3d1, Pla2g6, Rufy2, Ap3m2, Cbln3, Mgat5, Rasa4, Cfap53, Dpep2, Ephb2, Gcat, Defb29, Acan, Sit1, Gm42688, Kifc5b, Gli3, Zap70,
Exoc3l, Tmem9b, Fhip1b, Prr19, Il23a, Ptprh, Entpd2, Nbr1, Surf2, Fbl, Kcns2, Ube3b, Trim14, Kiaa1522, Terf2ip, Rpp25l, Hspb3, H1f10, Tmem169, Evl, Nudt19, Cnn1, Ppm1a, Tecpr2, Lcn9,
Mtfr1l, Atp11a, Krt25, Jazf1, Sec11c, Snx19, Eif4ebp2, Deaf1, Ptpn1, Spag5, Aph1b, Enoph1, Flii, Samd7, Rgma, Bcl2a1d, Dchs2, Oacyl, Fam193b, Mecp2, Arl5c, Parpbp, Rnf222, Ckap5, Gpr155,
Fam161a, Cryab, Tle5, Esyt1, Zfp947, Lpcat4, Poglut2, Sema3b, Slc25a4, Thap2, Celf3, Polr2i, Sik3, Tspan33, Ptges2, Krt14, Nphp3, Ifi204, Rabgef1, Gck, Bid, Foxc1, Lig1, Wdr26, Klk5,
Itgae, Rnf103, Saraf, Itsn2, Bhlha15, Spint3, Adipor2, Zfyve19, Timeless, Naa25, Tspyl1, Eef1akmt4, Nsd3, Cep76, Serpini1, Nrip3, Igsf3, Heatr1, Dctn6, 9930111J21Rik2, Def8, Syde1, Ankrd39, Grip1, Agbl4,
Armc9, Chrm1, Pmel, Fdxacb1, Nans, Cyth3, Bcas3, Trmt6, Kcnn3, Pkdrej, Zfp12, Fundc2, Gas2l1, Lpcat3, Mgarp, Timm13, Gm43517, Prrt3, Rmnd5b, Igfn1, Suox, Zfp707, Ubxn6, Sox15, Csrnp1,
Psma2, Mideas, Slc22a14, Cab39, Psmc5, Npr2, Serpina5, Gpatch4, Commd9, Fam110d, Prkag1, Pde6d, Gm9817, Rps4x, Lbp, Rapgef2, Zbtb8b, Zdhhc15, Notch3, Grhl1, Slc25a27, Clec10a, Dlgap4, Pkn2, Lims1,
Pfkl, Aacs, Pate14, Dok3, Gm9903, Eif3l, Ndufc1, Dguok, Setd1b, Tagln2, Gm11149, Sec14l2, Kif15, Cyp1b1, Atf1, Havcr1, Fbxo11, Fam117b, Numb, Nfatc2ip, Decr1, Cryba4, Cd320, Adam11, Nckipsd,
Vav2, Zfp84, N4bp3, Rtel1, Snx5, Lpar2, Tnk1, Nr1h2, Zfp41, Rom1, Nup58, Ndfip2, B3gat2, Gm28308, Elfn2, Pip4p1, Ift81, Ttl, Brd9, Ncstn, Nt5c3, Rab43, Tsen54, Mpst, Cep104,
Atoh7, Tmc4, Lonp1, Gdnf, Zfp420, Tdrd9, Plekhm1, Tanc1, Qsox1, Nradd, Tspan18, Ptprm, Hp, Ccdc42, Sbf2, Elf4, Lck, Nfyc, Tox2, Krcc1, Lipe, Cic, Eef1b2, Marchf8, Abhd16a,
Rtn4rl1, Rab3a, Armc1, Sidt1, Itm2b, Usp36, Chst7, Rnf135, Prkn, C2cd5, Armc3, Hid1, Magi2, Nup54, Zfand3, Cdpf1, Cdca4, Zfp719, Nxnl2, Calhm1, Mypn, Tm9sf4, Pdzk1, Figla, Pspn,
Slc10a3, Plekha1, Scoc, Nfkbil1, Tmem233, Psenen, Nusap1, Tsnax, Mpo, Jmjd8, Gng11, Anp32b, Gm17387, Trafd1, Psmg1, Phf1, Haghl, Serinc4, Lrrc51, Cdh2, Crls1, Gpat3, Cacna1d, Msto1, Azin1,
Cd300a, Nnmt, Dtx2, Exd2, Cstdc4, Mau2, Spta1, Armh1, Dhrs7b, Otx1, Htatip2, Chka, Lamp1, Phpt1, Dyrk4, Jakmip1, Prelid1, Nfam1, Zfp266, D430019H16Rik, Arfgap2, Zfp383, Slc22a15, Septin5, Cage1,
Tbkbp1, Irf2bp1, Apob, Cmtr1, Emc6, Dio1, Ccdc181, Slc1a2, Dynlt2b, Tent4a, Muc13, Rpl22, Cldnd1, Catsperh, Stac2, Rcl1, Mmp16, Tmem268, Hormad1, Skap2, Prps1l3, Carhsp1, Nfs1, Tmem87a, Chst10,
Pltp, 9130230L23Rik, Pde8b, Psmd1, Ripply1, Hspa13, Nudt5, Csrnp2, Myocos, Fdps, Cd37, Arl4d, Cnpy3, Dhx58, Th, Zfp68, Mettl26, Ost4, Cacybp, Rad9b, Unc93b1, Rpf1, St3gal5, Psen1, Srcap,
Als2cl, Mcfd2, Mtg1, Tsc1, Mfsd6l, Zfp64, Sptlc2, Wdr43, Cfl1, 6430548M08Rik, Cd24a, Aebp2, Rasal1, Wdr62, Postn, Pecam1, Gpr139, Mrpl30, Ghrl, Urb1, Hps5, Heatr6, Gabre, Fam209, Gm10762,
Tnfrsf1a, Lipc, Pak3, Mybphl, Ddx25, Dazl, Rph3al, Atg3, Cnot10, Dhx15, Acsf2, Pyy, Zfp664, Lpl, Actl7b, Ptafr, Stk39, Sphk2, Rbp4, Casp3, Slc9b2, Plin2, Ppp1r3c, Sde2, Mc4r,
Top6bl, Mapre3, Chadl, Pdcd4, Slc22a21, Tnks2, Gm20695, Lhx9, Zbtb6, Lysmd2, Crtap, Tars2, Ndufs3, Mlycd, Soat2, Ca14, Rab6a, Capn15, Wnt9b, Nfkbia, Col15a1, Cort, Alg10, Cpa1, H2-T22,
Igf2bp2, Capns1, Acot8, Abcc4, Aim2, Mbd4, Eps8l1, Chit1, Pcmt1, Pigu, Padi4, Spsb2, Ldlrad3, Prok2, Ankrd26, Mroh4, Selenot, Bdnf, Pnrc2, Zkscan16, Dscam, Dusp7, Ilkap, Rad23b, Gramd1c,
Kbtbd11, Uprt, Zfp729a, Nt5c, Gmfb, Chp1, Scly, 4930447C04Rik, Sbpl, Cyb5d2, Prdm13, Ccdc66, Rorb, Masp2, Tpgs2, Nisch, Rpl6, Klhl8, Trip4, Mapk8, Reep4, Gpr87, Eif5b, Defb25, Ppa1,
Tab3, Sorbs2, Galt, Acox3, Pon1, Ttyh3, Ift43, Cldn12, Ptprs, Rnf112, Procr, Nrg2, Slc17a9, Tex101, Cfap210, Rpgrip1, Avil, Ttf1, Jcad, Comt, Bicc1, Tfec, Slc9a8, St6galnac5, Cradd,
Fbxl5, Capza2, Tctn1, Nsun4, Fam227a, Klhl26, Spata7, Setd1a, Wrap53, Atg4b, Zfp658, Clca2, Rcc1l, Zfp981, Bcam, Ebna1bp2, Eid1, Tmem234, Wrnip1, Cabp2, Cacng5, Sh3rf1, Plppr2, Csnk2a2, Prss50,
C8b, Rrm2, Hopx, Fermt1, Bptf, Pi4ka, Lnx1, Mrfap1, Tmt1a, Ppp4r1, Zfp941, Cdc14b, Hoxc13, Cuedc1, Tspyl2, Glis1, Kif26a, Pnpt1, Uchl4, Rpn2, Pla2g2d, Taf5l, Cd3g, Xpot, Pcf11,
Lacc1, H60b, Spcs1, Mtch2, Pink1, Mettl2, Slc34a2, Iglon5, Opn1sw, Safb, Abhd3, Mamld1, Tnni3, Exosc9, Cdkn2a, Tmed2, Zfp512, Lamtor3, Anks6, Zkscan8, 1700008P02Rik, D6Ertd527e, Impdh1, Pin1, Psph,
Mmp20, Eid2, Adcy10, Ppdpf, Cd7, Fbxl7, Pxn, Prr36, Irag1, Six4, Spire1, Dctn2, Fbxl6, Kars1, AU015836, Narf, Ccdc185, Ltb, Defb23, Tnni2, Pcsk2, Siglec1, Uvssa, Aqp6, Cpa2,
Slc45a1, Sart1, Slc7a10, Fam131c, Cep250, Itpk1, Syne1, Cdc73, Chrnb4, Gpatch2, Camk2a, Abcb9, Stoml2, Kri1, Gpr108, Otof, Tmem126a, Hs6st1, Uchl1, Ncapd2, Dcp1a, Map2, Ago3, Ctf2, Btbd2,
Pfn2, Nsdhl, Gm10295, Gm20715, Nrxn1, Ciao2b, Kcnk13, Sod2, Reps1, Shb, Nsl1, Galnt16, Adgrf3, Cox10, Rplp0, Ajm1, Cd302, Ube4b, Utp15, Orai2, Harbi1, Gcgr, Aloxe3, Zfp51, Ifnar1,
Apold1, Slc25a19, Fgf9, Gde1, Ccl26, Sv2c, Rps27a, Mrpl12, Gpi1, Lrch3, Tnfrsf18, Cd63, Ago4, Apoo, Dpp4, Il17c, Scaf1, Ccdc88c, Pcdhb8, Med13, Ndrg3, Dido1, Ndrg2, Cdipt, Efnb2,
Tmem50a, Tspo, Derpc, Iqch, Abhd17b, Ror2, Nherf4, Acot1, Rpl7a, Ccdc122, Accsl, Gm7008, Brme1, Cyp2w1, Lmo7, Dnah1, Ppp1r13b, Slc6a4, Or1ad1, Arf5, F12, Cdkn2aip, 9130213A22Rik, Csn3, Lamb1,
Tgfbi, Ppp2r2d, Gosr2, Zmym4, Fam171a2, Rgs7, Prss35, Psmd7, Gsg1l2, Lsg1, Cebpd, Myo1d, Scn5a, Bag3, Uhrf2, Irx5, Nup35, Cemip2, Tmem229a, Abcg2, Ccl20, Crim1, Tmem183a, Itgad, Nol7,
Mast1, Pank4, Matn1, Rab9b, Cnih1, Tmem266, Ttc34, Cdk1, Mdh1b, Hs6st3, Meiosin, Taf1a, Cx3cr1, Pax7, Mrpl22, Cdc42se2, Lrrc78, Ndufs7, Mfap3, Slc15a4, Galnt1, Gmnn, Cdk2ap2, Ephb3, Senp1,
Slc22a4, Actn4, Orm1, Vmo1, Paf1, Espnl, Prss43, Nsd2, Cox8b, Atp6v1g1, Noazfp, Batf2, Ythdf2, Arg1, Adarb1, Apbb1ip, Rps19bp1, Septin9, Pola1, Adgra2, Sin3a, Idh3b, Zfp691, Cluh, Arl2,
Nms, Tns4, Btg4, Fbf1, Fxyd1, Dync1h1, Avl9, Krtap14, Ackr3, Lhb, Shroom3, Rmi2, Klhl10, Pcmtd2, Efnb1, Prtg, Cops5, Shprh, Anapc1, Ywhag, Grm8, Mtarc1, Krtap27-1, Nkx3-2, Notch4,
Ccdc59, Itga2b, Tshr, Nmnat2, Zfp37, Lamtor2, Qsox2, Tex14, Myoz3, Slc1a4, Sec62, Zfp592, Stk17b, Rad23a, Cpsf2, Map3k6, Dctd, Foxo6, Gpx8, Pllp, Chmp4b, Cenpf, Tbr1, Ccdc170, Osbp2,
Spdye4b, Morn1, Rab5a, Zmynd15, Sox21, Rp1l1, Ccdc14, Tshz3, Myo5a, Reep3, Cckbr, Zfp358, Hspa14, Golga3, Catsperg1, Fpgt, Clpp, Gm37388, Emg1, Fcgr4, Rbm25, Aldh2, Tmsb4x, Casz1, Tnfsfm13,
Eif4g2, Tmie, Enpp5, Cog7, Fra10ac1, Tank, Oprm1, Tcf21, Rbl1, Msrb1, Kcnk10, Hspa12a, Mxd1, Ak2, Fut8, Zbtb40, Klhl42, Fus, Gm43738, Dgat2, Mllt1, Raph1, Rbm47, Lsm8, A630095N17Rik,
Lbhd1, Acrbp, Aldh1l1, Zfp276, Ceacam19, Igdcc3, Clcf1, Zbtb25, Fbxo21, Lsamp, Scn11a, Ccdc57, Zfp580, Slc24a5, B3gat1, Uggt1, Tac1, Tmem184c, Hoxa5, Zfyve1, Meis1, Pigo, Armc2, Hmgn2, Krtap12-20,
Nynrin, Snrpd1, Vps33b, Morc1, Camkv, Pold3, Rpusd3, Eif2s2, Pdgfb, Ankrd37, Edn1, Nploc4, 2610318N02Rik, Adam26b, Mrps22, Cdh23, Lima1, Atp5if1, Golph3, Cetn4, Kcnk18, Trim23, Mynn, 4930408O17Rik, Tex52,
Gnb3, Sec23b, Cycs, Supt4a, Rasgrf2, Ubc, Stat3, Klf16, Zbtb49, Gm3086, Mdm4, Kansl3, Ipo11, Tbl1x, Tpd52l2, Reps2, Ighv5-4, Slbp, Dram2, Far2, Gins3, Lmbr1l, Cds2, Ovol3, Tmem106b,
Rwdd3, Atg2a, Sfr1, Fzd3, Ccdc73, Gnl3, Psca, Srrm3, Kcna2, Ap1s1, Zdhhc14, Tmem222, Nol10, Rad1, Arfgap3, Zc3h7b, Gm10337, Dnai4, Sdhb, Dclk1, Lmbr1, Nabp1, Ighv8-2, Eif1ax, Caprin2,
Wnt8a, Nsmce4a, Helq, Ropn1, Dok7, Wdr93, Zfp950, Cript, Ino80b, Jade2, Ankib1, Cactin, Eif2a, Tent5c, Cars2, Mpp2, Hif1an, Stxbp2, Lta, Myl9, Spink2, Oscp1, Sall4, Trim72, Fam78a,
Stag2, Bcas1, Astn2, St8sia5, Emc4, Ckap4, C1qa, 4933427D14Rik, Abhd18, Polr2e, Riox1, Timm21, Tcof1, Adprhl1, Gria3, Ube2a, Ldc1, Acss2, Uqcrb, Znhit3, Bbs12, Ifi27, Zc3hav1, Ell3, Tpsg1,
Plekhd1, Marf1, 1810062G17Rik, Rexo2, Pde3a, Hap1, Neil2, Camsap2, Crlf3, Aip, Cntn5, Kcnh3, Snapc3, Ankrd68, Lmtk2, Ufm1, Copb2, Cks2, Ybey, Map10, Ogfr, Gm9978, Cyp7b1, Srp72, Cfap45,
Pcnx2, Hcn2, Washc3, Shisal2b, Vhl, Cd34, Shisa6, Tmem115, Hmmr, Snx31, Fat1, Traj15, Pou2af3, Slamf9, Mtnd6, Psmg2, Med7, Cox19, Pcna, Optn, Dnaaf5, Prr29, Galnt12, Apmap, Upk1a,
Lzts2, Drg2, Arf4, Mccc2, Itfg2, Zc3h14, Secisbp2l, Mrm3, Tmem123, Zfp518b, Lrig2, Noxo1, Pik3r6, Eapp, Srd5a3, Kctd18, Cops7b, Tmem205, Trpm4, Dlgap3, Tmem236, Fbxo10, Fam228a, Spryd4, Cldn20,
Stat6, Tdrp, Pex11b, Bcl2l14, Smim24, Coa8, Fam234a, Mapk1ip1, Il2, Igfbpl1, Sall3, 4930558K02Rik, Kif19b, Plekha8, Capn12, Gpr3, Kiss1r, Rnf126, Lrp8, Gm5082, BC048562, Eftud2, Hykk, Rpl9, Map4k5,
Pnkd, Cracr2a, Rab11fip5, Bcl9l, Il33, Gm20661, Ankrd52, Cmklr1, Iqcb1, Sat1, Tacc1, Sar1a, Dnai3, Lrrc47, Xkr6, Fcho1, Lamc3, Daxx, Eif2b4, Efcab11, Atrx, Adsl, Cebpg, Gtpbp1, Msl2,
Pds5a, Lilrb4b, Cers2, Akt1s1, Zfp462, Nkain2, Tbl2, Slc25a16, Wdr45b, Chd7, Khdrbs1, Lipa, Omp, Alkbh4, Acot11, Syt5, Fgf2, Ddx23, Metap1d, Trak2, Abhd6, Zfp994, Ccdc32, Thrap3, Pipox
